Organism: Homo sapiens
Source: Rat Genome Database disease ontology annotations
Evidence codes: IAGP association of genotype and phenotype; ISS sequence or structural similarity

Genes annotated directly (1):
- HSF2BP (heat shock transcription factor 2 binding protein): IAGP from OMIM; IAGP from ClinVar PMID:25741868; ISS from MouseDO

Disease: primary ovarian insufficiency 19
A primary ovarian insufficiency characterized by irregular menses that cease in the third decade of life that has material basis in homozygous or compound heterozygous mutation in the HSF2BP gene on chromosome 21q22.
Identifier: DOID:0112278
Synonyms: POF19; POI19; premature ovarian failure 19
Parent terms: is a autosomal recessive disease; is a primary ovarian insufficiency
